Organism: Canis lupus familiaris
Source: Gene Ontology annotations
Aspect: molecular function
Evidence codes: IBA biological aspect of ancestor; IEA electronic annotation

Genes annotated directly (3):
- NPY5R (neuropeptide Y receptor Y5): enables, IBA; IEA
- NPY1R (neuropeptide Y receptor Y1): enables, IEA
- NPY4R (neuropeptide Y receptor Y4): enables, IBA; IEA

GO term: pancreatic polypeptide receptor activity
Combining with pancreatic polypeptide PP to initiate a change in cell activity.
Identifier: GO:0001602
Parent terms: is a neuropeptide Y receptor activity
